# LUMINOL

Organism: Homo sapiens
Source: DSigDB
Evidence: PubChem bioassay activity

Targets (2):
- NAE1 (NEDD8 activating enzyme E1 subunit 1)
- UBE2M (ubiquitin conjugating enzyme E2 M)
